lysosomal lumen pH elevation
Danio rerio, Gene Ontology annotations

Any process that increases the pH of the lysosomal lumen, corresponding to a decrease in hydrogen ion concentration.

Identifier: GO:0035752
Synonyms: lysosome pH elevation
Parent terms: is a intracellular pH elevation
Aspect: biological process
Evidence codes: IEA electronic annotation; ISS sequence or structural similarity

Genes annotated directly (2):
- slc7a11 (solute carrier family 7 member 11): involved in, IEA
- tmem175 (transmembrane protein 175): involved in, ISS
